Organism: Mus musculus
Source: miEAA, GO Annotations indirect mature

microRNAs (12):
- mmu-miR-712-5p
- mmu-miR-34a-5p
- mmu-miR-3084-3p
- mmu-miR-127-3p
- mmu-miR-205-5p
- mmu-miR-9-5p
- mmu-miR-7b-5p
- mmu-miR-26a-5p
- mmu-miR-96-3p
- mmu-miR-487b-3p
- mmu-miR-34b-5p
- mmu-miR-34c-5p

microRNA set: type 2 immune response (GO:0042092)
